# Hereditary Diffuse Gastric Cancer

Organism: Homo sapiens
Source: DisGeNET, curated associations
Class: Neoplastic Process

Associated genes (293):
- CDH1: score 0.80; CLINGEN, CTD, GENOMICS_ENGLAND, ORPHANET, UNIPROT; 15 papers
- IL1RN: score 0.50; CTD, GENOMICS_ENGLAND; 0 papers
- KRAS: score 0.40; CTD; 2 papers
- TP53: score 0.36; CTD; 2 papers
- CTNNA1: score 0.34; ORPHANET; 3 papers
- APC (APC regulator of Wnt signaling pathway): score 0.32; CTD; 0 papers
- MUTYH (mutY DNA glycosylase): score 0.32; CTD; 0 papers
- EGFR: score 0.31; CTD; 3 papers
- MYC: score 0.31; CTD; 2 papers
- MAP3K6: score 0.31; ORPHANET; 1 papers
- CHEK2: score 0.31; CTD; 1 papers
- ACTC1: score 0.30; CTD; 1 papers
- PLIN2: score 0.30; CTD; 1 papers
- ADRB1: score 0.30; CTD; 1 papers
- ADRB2: score 0.30; CTD; 1 papers
- AFP: score 0.30; CTD; 1 papers
- AGTR2: score 0.30; CTD; 1 papers
- AHR: score 0.30; CTD; 1 papers
- ALB: score 0.30; CTD; 1 papers
- ALDH1A3: score 0.30; CTD; 1 papers
- ALDOB: score 0.30; CTD; 1 papers
- ALOX5: score 0.30; CTD; 1 papers
- ANXA5 (annexin A5): score 0.30; CTD; 1 papers
- APEX1: score 0.30; CTD; 1 papers
- BIRC2: score 0.30; CTD; 1 papers
- BIRC5: score 0.30; CTD; 1 papers
- APOA1: score 0.30; CTD; 2 papers
- AREG: score 0.30; CTD; 3 papers
- RHOA: score 0.30; CTD; 3 papers
- ATM (ATM serine/threonine kinase): score 0.30; CTD; 1 papers
- ALDH7A1: score 0.30; CTD; 1 papers
- CCND1: score 0.30; CTD; 1 papers
- BCL2L1: score 0.30; CTD; 1 papers
- BDNF: score 0.30; CTD; 1 papers
- BID: score 0.30; CTD; 1 papers
- BLVRB: score 0.30; CTD; 1 papers
- BMP2: score 0.30; CTD; 1 papers
- BMP7 (bone morphogenetic protein 7): score 0.30; CTD; 1 papers
- BNIP3: score 0.30; CTD; 1 papers
- CA1: score 0.30; CTD; 2 papers
- CA2: score 0.30; CTD; 1 papers
- CASP8: score 0.30; CTD; 1 papers
- CASP10: score 0.30; CTD; 0 papers
- CAV1: score 0.30; CTD; 1 papers
- RUNX3: score 0.30; CTD; 1 papers
- CD44: score 0.30; CTD; 1 papers
- CDH2: score 0.30; CTD; 1 papers
- CDK4: score 0.30; CTD; 1 papers
- CDKN1A (cyclin dependent kinase inhibitor 1A): score 0.30; CTD; 1 papers
- CDKN1B: score 0.30; CTD; 1 papers
- CDKN2A: score 0.30; CTD; 1 papers
- CDKN2D: score 0.30; CTD; 1 papers
- CTSC: score 0.30; CTD; 1 papers
- CKB: score 0.30; CTD; 1 papers
- CLCN3: score 0.30; CTD; 1 papers
- CLN3: score 0.30; CTD; 1 papers
- KLF6: score 0.30; CTD; 0 papers
- CLDN3: score 0.30; CTD; 1 papers
- CST1 (cystatin SN): score 0.30; CTD; 1 papers
- CTNNA2: score 0.30; CTD; 1 papers
- CTSL: score 0.30; CTD; 1 papers
- CYP2A6: score 0.30; CTD; 2 papers
- ACE: score 0.30; CTD; 1 papers
- DDB1: score 0.30; CTD; 1 papers
- GADD45A: score 0.30; CTD; 1 papers
- DES: score 0.30; CTD; 1 papers
- DNMT1: score 0.30; CTD; 2 papers
- DNMT3B: score 0.30; CTD; 1 papers
- DPAGT1: score 0.30; CTD; 1 papers
- DPYD: score 0.30; CTD; 3 papers
- HBEGF: score 0.30; CTD; 1 papers
- TYMP: score 0.30; CTD; 1 papers
- ECHS1: score 0.30; CTD; 1 papers
- ECM1: score 0.30; CTD; 1 papers
- EEF1A1: score 0.30; CTD; 1 papers
- EEF1A2: score 0.30; CTD; 1 papers
- ENO1 (enolase 1): score 0.30; CTD; 1 papers
- ERBB2: score 0.30; CTD; 3 papers
- ERCC1: score 0.30; CTD; 1 papers
- ERCC2: score 0.30; CTD; 1 papers
- F2R: score 0.30; CTD; 1 papers
- FBP1: score 0.30; CTD; 1 papers
- FGFR2: score 0.30; CTD; 2 papers
- FGG: score 0.30; CTD; 1 papers
- FHIT: score 0.30; CTD; 1 papers
- FKBP2: score 0.30; CTD; 1 papers
- GAST: score 0.30; CTD; 1 papers
- FYN: score 0.30; CTD; 1 papers
- GLI3 (GLI family zinc finger 3): score 0.30; CTD; 1 papers
- GSTP1: score 0.30; CTD; 2 papers
- HMOX1: score 0.30; CTD; 2 papers
- HNRNPL: score 0.30; CTD; 1 papers
- HOXA2: score 0.30; CTD; 1 papers
- HRAS: score 0.30; CTD; 2 papers
- HSPA8: score 0.30; CTD; 1 papers
- HSPB1: score 0.30; CTD; 1 papers
- HSPD1: score 0.30; CTD; 2 papers
- HTR1A: score 0.30; CTD; 1 papers
- ICAM2: score 0.30; CTD; 1 papers
- ID4: score 0.30; CTD; 1 papers
- IDH3B (isocitrate dehydrogenase (NAD(+)) 3 non-catalytic subunit beta): score 0.30; CTD; 1 papers
- IGFBP3: score 0.30; CTD; 1 papers
- IGFBP7: score 0.30; CTD; 1 papers
- IL1B: score 0.30; CTD; 3 papers
- IL6: score 0.30; CTD; 1 papers
- IL6R (interleukin 6 receptor): score 0.30; CTD; 1 papers
- CXCL8: score 0.30; CTD; 2 papers
- TNFRSF9: score 0.30; CTD; 1 papers
- ING1: score 0.30; CTD; 1 papers
- IRF1: score 0.30; CTD; 0 papers
- ITGA5: score 0.30; CTD; 1 papers
- JUN: score 0.30; CTD; 1 papers
- KISS1: score 0.30; CTD; 1 papers
- KRT8: score 0.30; CTD; 1 papers
- LGALS3 (galectin 3): score 0.30; CTD; 1 papers
- FADS1: score 0.30; CTD; 1 papers
- M6PR: score 0.30; CTD; 1 papers
- SMAD4: score 0.30; CTD; 1 papers
- MARK1: score 0.30; CTD; 1 papers
- MET: score 0.30; CTD; 2 papers
- MLF1: score 0.30; CTD; 1 papers
- KMT2A: score 0.30; CTD; 1 papers
- MMP7: score 0.30; CTD; 1 papers
- MMP10: score 0.30; CTD; 1 papers
- MSX1: score 0.30; CTD; 1 papers
- MT2A: score 0.30; CTD; 1 papers
- MTHFR: score 0.30; CTD; 2 papers
- MUC1: score 0.30; CTD; 1 papers
- MUC6: score 0.30; CTD; 1 papers
- MX1: score 0.30; CTD; 1 papers
- NDUFA2: score 0.30; CTD; 1 papers
- NDUFS1: score 0.30; CTD; 1 papers
- NDUFV1: score 0.30; CTD; 1 papers
- NOS3: score 0.30; CTD; 1 papers
- NOTCH2: score 0.30; CTD; 1 papers
- NPM1: score 0.30; CTD; 1 papers
- NT5E: score 0.30; CTD; 1 papers
- PA2G4: score 0.30; CTD; 1 papers
- SERPINE1: score 0.30; CTD; 1 papers
- SERPINB2 (serpin family B member 2): score 0.30; CTD; 1 papers
- PAX6: score 0.30; CTD; 1 papers
- PDHA1: score 0.30; CTD; 1 papers
- PGAM1: score 0.30; CTD; 1 papers
- PHB1: score 0.30; CTD; 2 papers
- SERPINA1: score 0.30; CTD; 1 papers
- PIK3CA: score 0.30; CTD; 1 papers
- PLAGL1: score 0.30; CTD; 1 papers
- PLAU: score 0.30; CTD; 1 papers
- PPARG: score 0.30; CTD; 2 papers
- PPIA: score 0.30; CTD; 1 papers
- PPIC: score 0.30; CTD; 1 papers
- PPP2R1A: score 0.30; CTD; 1 papers
- PTPA: score 0.30; CTD; 1 papers
- PREP: score 0.30; CTD; 1 papers
- PRKAA1: score 0.30; CTD; 1 papers
- PRKAB1: score 0.30; CTD; 1 papers
- PRKCB: score 0.30; CTD; 1 papers
- MAPK1: score 0.30; CTD; 1 papers
- MAPK3: score 0.30; CTD; 1 papers
- MAPK8: score 0.30; CTD; 1 papers
- PRNP: score 0.30; CTD; 1 papers
- KLK10: score 0.30; CTD; 1 papers
- PTGS2: score 0.30; CTD; 4 papers
- PTPRF: score 0.30; CTD; 1 papers
- PTPRG: score 0.30; CTD; 1 papers
- RAD23A: score 0.30; CTD; 1 papers
- RARB: score 0.30; CTD; 1 papers
- RARRES1: score 0.30; CTD; 1 papers
- RBP1: score 0.30; CTD; 2 papers
- RBP4 (retinol binding protein 4): score 0.30; CTD; 1 papers
- RGS2: score 0.30; CTD; 1 papers
- RORA: score 0.30; CTD; 1 papers
- RPL13: score 0.30; CTD; 1 papers
- RPL15: score 0.30; CTD; 1 papers
- RPL18: score 0.30; CTD; 1 papers
- RPS6: score 0.30; CTD; 1 papers
- RPS15: score 0.30; CTD; 1 papers
- RPS19: score 0.30; CTD; 1 papers
- RPS21 (ribosomal protein S21): score 0.30; CTD; 1 papers
- RPS26: score 0.30; CTD; 1 papers
- RXRB: score 0.30; CTD; 1 papers
- SLC1A2: score 0.30; CTD; 1 papers
- SNAI1: score 0.30; CTD; 1 papers
- SNRPB: score 0.30; CTD; 1 papers
- SOD2: score 0.30; CTD; 4 papers
- SPRR2A: score 0.30; CTD; 1 papers
- SREBF2: score 0.30; CTD; 1 papers
- STAT3: score 0.30; CTD; 1 papers
- TBX3: score 0.30; CTD; 1 papers
- TFAP2C: score 0.30; CTD; 1 papers
- TGFA: score 0.30; CTD; 1 papers
- THBD (thrombomodulin): score 0.30; CTD; 1 papers
- TIMP3: score 0.30; CTD; 1 papers
- TNF: score 0.30; CTD; 2 papers
- TPM3: score 0.30; CTD; 1 papers
- TWIST1: score 0.30; CTD; 1 papers
- TYMS: score 0.30; CTD; 4 papers
- UMPS: score 0.30; CTD; 3 papers
- XRCC1: score 0.30; CTD; 1 papers
- XRCC3: score 0.30; CTD; 1 papers
- ZNF177: score 0.30; CTD; 1 papers
- PSCA: score 0.30; CTD; 2 papers
- TAF15: score 0.30; CTD; 1 papers
- SYMPK: score 0.30; CTD; 1 papers
- MIA: score 0.30; CTD; 1 papers
- ARID1A: score 0.30; CTD; 3 papers
- BAP1: score 0.30; CTD; 2 papers
- ITGA8: score 0.30; CTD; 1 papers
- CST7: score 0.30; CTD; 1 papers
- PLPP1: score 0.30; CTD; 1 papers
- AKR1C3: score 0.30; CTD; 1 papers
- IRS2: score 0.30; CTD; 1 papers
- TNFSF9: score 0.30; CTD; 1 papers
- SUCLG1: score 0.30; CTD; 1 papers
- FCGBP (Fc gamma binding protein): score 0.30; CTD; 1 papers
- SELENBP1: score 0.30; CTD; 2 papers
- SLC16A3: score 0.30; CTD; 1 papers
- RRP9: score 0.30; CTD; 1 papers
- AURKB: score 0.30; CTD; 1 papers
- IL32: score 0.30; CTD; 1 papers
- WDR46: score 0.30; CTD; 1 papers
- TMEM63A: score 0.30; CTD; 1 papers
- MTSS1: score 0.30; CTD; 1 papers
- SCRN1: score 0.30; CTD; 1 papers
- TRAP1 (TNF receptor associated protein 1): score 0.30; CTD; 1 papers
- EBI3: score 0.30; CTD; 1 papers
- MSLN: score 0.30; CTD; 1 papers
- CNPY2: score 0.30; CTD; 1 papers
- DLC1: score 0.30; CTD; 1 papers
- FST: score 0.30; CTD; 1 papers
- NOP56: score 0.30; CTD; 1 papers
- ARL6IP5: score 0.30; CTD; 1 papers
- CCT7: score 0.30; CTD; 1 papers
- WIF1: score 0.30; CTD; 1 papers
- FAM168A: score 0.30; CTD; 1 papers
- BOP1: score 0.30; CTD; 1 papers
- PRDX5: score 0.30; CTD; 1 papers
- SERBP1: score 0.30; CTD; 1 papers
- ZBTB20: score 0.30; CTD; 1 papers
- GREM1: score 0.30; CTD; 1 papers
- ACAD8: score 0.30; CTD; 1 papers
- SNX5: score 0.30; CTD; 1 papers
- FILIP1: score 0.30; CTD; 1 papers
- PRPF19 (pre-mRNA processing factor 19): score 0.30; CTD; 1 papers
- MRPS18B (mitochondrial ribosomal protein S18B): score 0.30; CTD; 1 papers
- MRPL13: score 0.30; CTD; 1 papers
- PYCARD: score 0.30; CTD; 1 papers
- ABT1: score 0.30; CTD; 1 papers
- CPSF1: score 0.30; CTD; 1 papers
- POLR1H: score 0.30; CTD; 1 papers
- COPS7A: score 0.30; CTD; 1 papers
- UBXN1: score 0.30; CTD; 1 papers
- ZNF593: score 0.30; CTD; 1 papers
- PLCE1: score 0.30; CTD; 1 papers
- GMPR2: score 0.30; CTD; 1 papers
- HIKESHI: score 0.30; CTD; 1 papers
- NBAS: score 0.30; CTD; 1 papers
- POLR3K: score 0.30; CTD; 1 papers
- WWOX: score 0.30; CTD; 1 papers
- PTOV1: score 0.30; CTD; 1 papers
- KRT20: score 0.30; CTD; 1 papers
- XAF1: score 0.30; CTD; 1 papers
- RNF43: score 0.30; CTD; 1 papers
- NAXD: score 0.30; CTD; 1 papers
- CHFR: score 0.30; CTD; 1 papers
- GKN1: score 0.30; CTD; 1 papers
- EXOSC5: score 0.30; CTD; 1 papers
- RANBP10: score 0.30; CTD; 1 papers
- KMT2C (lysine methyltransferase 2C): score 0.30; CTD; 1 papers
- HRH4: score 0.30; CTD; 1 papers
- MRPS11: score 0.30; CTD; 1 papers
- FSD1: score 0.30; CTD; 1 papers
- FAT4: score 0.30; CTD; 1 papers
- EPHX3: score 0.30; CTD; 1 papers
- PUS1: score 0.30; CTD; 1 papers
- ULBP2: score 0.30; CTD; 1 papers
- URM1 (ubiquitin related modifier 1): score 0.30; CTD; 1 papers
- REG4: score 0.30; CTD; 1 papers
- ARFGAP2: score 0.30; CTD; 1 papers
- ZNF559: score 0.30; CTD; 1 papers
- KISS1R: score 0.30; CTD; 1 papers
- SPZ1: score 0.30; CTD; 1 papers
- TUBA1C: score 0.30; CTD; 1 papers
- MIR22HG: score 0.30; CTD; 1 papers
- ZNF160: score 0.30; CTD; 1 papers
- LRRC3B: score 0.30; CTD; 1 papers
- MBD3L2: score 0.30; CTD; 1 papers
- DCBLD2: score 0.30; CTD; 1 papers
- ATP6V0D2: score 0.30; CTD; 1 papers
- PRR5-ARHGAP8: score 0.30; CTD; 1 papers
- HOTAIR: score 0.30; CTD; 1 papers
- ZNF667-AS1: score 0.30; CTD; 1 papers
- CCAT1: score 0.30; CTD; 1 papers

UMLS: C1708349
